Gene list: B Cell Zone Reticular Cell - Lymph Node
Species: Homo sapiens
Database: Enrichr library HuBMAP ASCTplusB augmented 2022
Set type: marker genes of a cell type
Resource: https://hubmapconsortium.github.io/ccf-asct-reporter/

Genes (105):
- SYNDIG1 (synapse differentiation inducing 1)
- CDH13 (cadherin 13)
- AQP1 (aquaporin 1 (Colton blood group))
- C1QA (complement C1q A chain)
- TNFSF11 (TNF superfamily member 11)
- IGF2 (insulin like growth factor 2)
- MMP2 (matrix metallopeptidase 2)
- C5AR1 (complement C5a receptor 1)
- HSPB7 (heat shock protein family B (small) member 7)
- CX3CL1 (C-X3-C motif chemokine ligand 1)
- CSF1R (colony stimulating factor 1 receptor)
- VCAN (versican)
- CSF3R (colony stimulating factor 3 receptor)
- FBN1 (fibrillin 1)
- FPR1 (formyl peptide receptor 1)
- MEDAG (mesenteric estrogen dependent adipogenesis)
- TIMP3 (TIMP metallopeptidase inhibitor 3)
- NNMT (nicotinamide N-methyltransferase)
- SFRP1 (secreted frizzled related protein 1)
- CDH5 (cadherin 5)
- PDGFRA (platelet derived growth factor receptor alpha)
- CMKLR1 (chemerin chemokine-like receptor 1)
- ITGA7 (integrin subunit alpha 7)
- DKK2 (dickkopf Wnt signaling pathway inhibitor 2)
- ADRA2C (adrenoceptor alpha 2C)
- SLC22A3 (solute carrier family 22 member 3)
- IL33 (interleukin 33)
- GGTA1P
- F10 (coagulation factor X)
- KDR (kinase insert domain receptor)
- SOX17 (SRY-box transcription factor 17)
- A2M (alpha-2-macroglobulin)
- C1QTNF5 (C1q and TNF related 5)
- CCN4 (cellular communication network factor 4)
- CCL14 (C-C motif chemokine ligand 14)
- RASL12 (RAS like family 12)
- ACKR1 (atypical chemokine receptor 1 (Duffy blood group))
- TENM3 (teneurin transmembrane protein 3)
- DES (desmin)
- GAS1 (growth arrest specific 1)
- PDPN (podoplanin)
- STAB1 (stabilin 1)
- COL5A2 (collagen type V alpha 2 chain)
- DLL4 (delta like canonical Notch ligand 4)
- PCOLCE (procollagen C-endopeptidase enhancer)
- ADRA2A (adrenoceptor alpha 2A)
- PECAM1 (platelet and endothelial cell adhesion molecule 1)
- LDB2 (LIM domain binding 2)
- CCL2 (C-C motif chemokine ligand 2)
- COL1A2 (collagen type I alpha 2 chain)
- HSPB8 (heat shock protein family B (small) member 8)
- SLCO2B1 (solute carrier organic anion transporter family member 2B1)
- THBS2 (thrombospondin 2)
- NOTCH4 (notch receptor 4)
- CCL19 (C-C motif chemokine ligand 19)
- SFRP2 (secreted frizzled related protein 2)
- SFRP4 (secreted frizzled related protein 4)
- ERG (ETS transcription factor ERG)
- TEK (TEK receptor tyrosine kinase)
- COL3A1 (collagen type III alpha 1 chain)
- VIM (vimentin)
- TRPC6 (transient receptor potential cation channel subfamily C member 6)
- COL4A2 (collagen type IV alpha 2 chain)
- ISLR (immunoglobulin superfamily containing leucine rich repeat)
- MSR1 (macrophage scavenger receptor 1)
- TAGLN (transgelin)
- CD163 (CD163 molecule)
- BMP2 (bone morphogenetic protein 2)
- POSTN (periostin)
- FABP4 (fatty acid binding protein 4)
- CRYAB (crystallin alpha B)
- CD14 (CD14 molecule)
- PDGFRB (platelet derived growth factor receptor beta)
- IGFBP5 (insulin like growth factor binding protein 5)
- DAB2 (DAB adaptor protein 2)
- SLCO2A1 (solute carrier organic anion transporter family member 2A1)
- GJA1 (gap junction protein alpha 1)
- NGFR (nerve growth factor receptor)
- MEOX2 (mesenchyme homeobox 2)
- MAOB (monoamine oxidase B)
- THY1 (Thy-1 cell surface antigen)
- TNC (tenascin C)
- PRKG1 (protein kinase cGMP-dependent 1)
- GFRA1 (GDNF family receptor alpha 1)
- VEGFC (vascular endothelial growth factor C)
- FRZB (frizzled related protein)
- IL3RA (interleukin 3 receptor subunit alpha)
- RUNX1T1 (RUNX1 partner transcriptional co-repressor 1)
- CCN2 (cellular communication network factor 2)
- NES (nestin)
- COL1A1 (collagen type I alpha 1 chain)
- RAMP2 (receptor activity modifying protein 2)
- CD34 (CD34 molecule)
- FZD10 (frizzled class receptor 10)
- HGF (hepatocyte growth factor)
- CXCL12 (C-X-C motif chemokine ligand 12)
- MMP14 (matrix metallopeptidase 14)
- RAMP3 (receptor activity modifying protein 3)
- IGFBP7 (insulin like growth factor binding protein 7)
- FOXC2 (forkhead box C2)
- SERPINF1 (serpin family F member 1)
- NPR1 (natriuretic peptide receptor 1)
- APLNR (apelin receptor)
- C1S (complement C1s)
- SPARC (secreted protein acidic and cysteine rich)
